# PMC6262310-Table 5.XLSX-miR-664-ZBTB16 ZBTB16

Organism: Homo sapiens
Source: Enrichr library Rummagene transcription factors
Set type: gene sets mined from supplementary tables of open-access papers
Resource: https://rummagene.com/

Genes (33):
JAK3 P2RX7 SHH ZBTB1 C7 LILRB5 LRIF1 LILRA3 ZAP70 LILRA2 JAG2 AP1G1 CR1 IL18R1 LILRB2 LILRB1 PTPRC PRDM16 SOCS5 ATP7A CR1L ATP11C DLG1 LILRA4 SYK
LILRA6 FOXP1 CYP26B1 POU4F1 LILRA1 C6 CYLD PRDM1

Study: PMC6262310
